# PMC8858629-CTM2-12-e702-s005.xlsx-LC DN-Unnamed 0

Organism: Homo sapiens
Source: Enrichr library Rummagene signatures
Set type: gene sets mined from supplementary tables of open-access papers
Resource: https://rummagene.com/

Labelled down (194):
WFDC3, CLEC3A, RPL5, H4C1, BUD31, H4C8, SSBP1, MT1X, EIF5B, TIMM10, GSTO1, FTH1, RPL34, PNO1, NDUFAF4, PA2G4, FABP5P3, SERF2, GLA, RPL22L1, EEF1B2, PNP, HSP90AB3P, H4C2, H4C3,
MGP, H4C13, COX7A1, RSL1D1, RACK1, COA4, CCN2, SBDS, RPS8, FST, TUBB2A, CCT2, TXN, MIA, RPS13, NDUFAF2, S100A13, STC2, PUM3, MYL12A, SNRPB, NME1, H4C14, NOP58, SNRPD2,
LDHA, SNU13, ILF2, MRTO4, S100A1, SNRPD1, RPS10, H4C6, MRPL44, SSR3, PMEPA1, NIFK, GPATCH4, FHL2, ELOC, HSPB1, RSL24D1, AKIRIN2, BZW1, C1QTNF3, CYCS, PRDX1, TIMM13, RPS28, MAP1LC3B,
SRGN, EIF3M, ATP5MF, RPS25, TKT, MYL12B, H4C11, TAF9, GCLM, H4C16, RPL30, ZNF593, HMOX1, NDUFB2, NPM1, TALDO1, EBNA1BP2, RPS7, LIMA1, BRIX1, RRP15, SNAPC1, ANXA1, ECRG4, TIMM8A,
RAN, PCOLCE2, PLAC9, HSPD1, U2AF1, DKC1, PGD, RBP4, NHP2, ATP5ME, H4C15, COL9A3, GLIPR1, TMA7B, SPARC, MRPS6, PAK1IP1, RPL29, SCRG1, NOP56, S100B, MAP1LC3B2, H4C4, MTLN, CLU,
DDX21, TRMT10C, EIF4A1, TMA7, SOD1, METAP2, RPS27L, ELN, FRZB, TFAM, PLA2G2A, DUSP14, RPL32, NACA, PYURF, SLC3A2, VDAC2, PSMB5, TOMM5, PPDPF, HERPUD1, SOD3, NMB, RPS21, GADD45A,
CYTL1, SF3B6, NUCLEOLIN, NOLC1, REXO2, CST3, FTL, UQCC5, RPF2, TAGLN, PFN1, APEX1, SRSF7, MRPL32, RPS15A, MSMP, ATP5IF1, MT2A, ENY2, CRYAB, HSP90AB1, TUBA1C, ZFP36, RPL11, BTF3,
H4C12, CNBP, CNMD, PDCD6, COL2A1, CHAD, MRPL36, SUB1, WDR43, SNORC, RPL37, NOP16, FXYD1, SQSTM1, H4C5, EIF3J, FABP5, ITM2A, H4C9

Study: PMC8858629
